# TAF4 (TATA-box binding protein associated factor 4)

Organism: Homo sapiens
Source: TFLink, small-scale evidence

Targets (2):
- ATF7 (activating transcription factor 7): inferred by curator [TRRUST]; PMID 16205117, 29087512
- CDKN1A (cyclin dependent kinase inhibitor 1A): inferred by curator [TRRUST]; PMID 17996705, 29087512
